PMC6466794-13075 2019 1862 MOESM1 ESM.docx-0-Down-regulated Genes 2-Fold
Homo sapiens, Enrichr library Rummagene signatures

Study: PMC6466794
Set type: gene sets mined from supplementary tables of open-access papers
Resource: https://rummagene.com/

Labelled down (132):
ABCD3, ADM, AKAP12, ANXA3, AP5M1, APPL1, ARFIP1, ARID4B, BCLAF1, BTAF1, CASD1, CBLL1, CBLL2, CCDC126, CCNC, CCNG1, CCR2, CCT2, CD164, CD46, CDC50A, CEMIP2, CENPK, CHURC1, CLK4,
CMPK1, CMTR2, CPOX, DCK, DEK, DENND4A, DNAAF2, DSC2, EED, EIF5, ELF1, ERBIN, ETNK1, FAR1, FBXO22, FMR1, FNDC3A, FNDC3B, FOLR2, FOLR3, GATM, GNPDA2, GOLPH3, GPR34, GSTM3,
GYG1, HACD2, HDC, HNRNPU, HP, HPR, HSDL1, IFI44, IFI44L, IFIT1, IFIT1B, IFIT2, IFNGR1, KATNBL1, LEPROTL1, LILRA5, LRRN3, MAT2A, MAT2B, MBNL1, MIER3, MORC3, MS4A1, NABP1, NEDD1,
NFIL3, NMD3, NOC3L, NUP43, OSTM1, PAPOLA, PEX3, PID1, PJA2, PKIB, PLSCR1, PLXNC1, PNRC2, PPM1B, PPM1K, PPP1CB, PPT1, PSAT1, RB1, RCBTB2, RNF141, RNFT1, RSAD2, RTKN2, SACM1L,
SEC23A, SERP1, SGPP1, SH2D1A, SLC25A46, SMAD4, SNX10, SP3, SPTLC1, SRSF1, SS18, STK26, STX12, SUB1, SUZ12, TCEA1, TENT2, TM9SF3, TMED2, TMEM267, TMX1, TRA2A, TRIM23, UFM1, VCPKMT,
VNN1, WASHC4, ZBTB11, ZMPSTE24, ZNF189, ZNF420, ZNF655
